Organism: Saccharomyces cerevisiae S288C
Source: Gene Ontology annotations
Aspect: molecular function
Evidence codes: IBA biological aspect of ancestor

Genes annotated directly (1):
- AGX1 (alanine--glyoxylate transaminase): enables, IBA

GO term: L-serine:pyruvate transaminase activity
Catalysis of the reaction: L-serine + pyruvate = 3-hydroxypyruvate + L-alanine.
Identifier: GO:0004760
Synonyms: L-serine-pyruvate transaminase activity; serine-pyruvate aminotransferase activity
Parent terms: is a L-alanine:oxo-acid transaminase activity
